Organism: Homo sapiens
Source: miEAA, KEGG mature (part 1 of 2)

microRNAs (2183):
hsa-let-7a-2-3p, hsa-let-7a-3p, hsa-let-7a-5p, hsa-let-7b-3p, hsa-let-7b-5p, hsa-let-7c-3p, hsa-let-7c-5p, hsa-let-7d-5p, hsa-let-7e-5p, hsa-let-7f-1-3p, hsa-let-7f-2-3p, hsa-let-7f-5p, hsa-let-7g-3p, hsa-let-7g-5p, hsa-let-7i-5p, hsa-miR-1-3p, hsa-miR-1-5p, hsa-miR-100-5p, hsa-miR-101-3p, hsa-miR-101-5p, hsa-miR-103a-2-5p, hsa-miR-103a-3p, hsa-miR-103b, hsa-miR-105-5p, hsa-miR-106a-3p,
hsa-miR-106a-5p, hsa-miR-106b-3p, hsa-miR-106b-5p, hsa-miR-107, hsa-miR-10a-3p, hsa-miR-10a-5p, hsa-miR-10b-5p, hsa-miR-1178-3p, hsa-miR-1178-5p, hsa-miR-1179, hsa-miR-1180-3p, hsa-miR-1180-5p, hsa-miR-1182, hsa-miR-1183, hsa-miR-1184, hsa-miR-1185-1-3p, hsa-miR-1185-2-3p, hsa-miR-1185-5p, hsa-miR-1193, hsa-miR-1197, hsa-miR-1199-3p, hsa-miR-1199-5p, hsa-miR-1200, hsa-miR-1202, hsa-miR-1203,
hsa-miR-1205, hsa-miR-1206, hsa-miR-1207-3p, hsa-miR-1207-5p, hsa-miR-1208, hsa-miR-122-3p, hsa-miR-122-5p, hsa-miR-1224-3p, hsa-miR-1224-5p, hsa-miR-1225-3p, hsa-miR-1226-3p, hsa-miR-1226-5p, hsa-miR-1227-3p, hsa-miR-1227-5p, hsa-miR-1228-3p, hsa-miR-1229-3p, hsa-miR-1229-5p, hsa-miR-122b-3p, hsa-miR-122b-5p, hsa-miR-1231, hsa-miR-1233-3p, hsa-miR-1233-5p, hsa-miR-1234-3p, hsa-miR-1236-3p, hsa-miR-1236-5p,
hsa-miR-1237-3p, hsa-miR-1237-5p, hsa-miR-1238-3p, hsa-miR-1238-5p, hsa-miR-124-3p, hsa-miR-124-5p, hsa-miR-1244, hsa-miR-1245a, hsa-miR-1245b-3p, hsa-miR-1245b-5p, hsa-miR-1246, hsa-miR-1247-3p, hsa-miR-1247-5p, hsa-miR-1248, hsa-miR-1249-5p, hsa-miR-1250-3p, hsa-miR-1251-3p, hsa-miR-1251-5p, hsa-miR-1252-3p, hsa-miR-1252-5p, hsa-miR-1253, hsa-miR-1255a, hsa-miR-1255b-2-3p, hsa-miR-1255b-5p, hsa-miR-1256,
hsa-miR-1257, hsa-miR-125a-3p, hsa-miR-125a-5p, hsa-miR-125b-1-3p, hsa-miR-125b-2-3p, hsa-miR-125b-5p, hsa-miR-126-3p, hsa-miR-126-5p, hsa-miR-1260a, hsa-miR-1260b, hsa-miR-1261, hsa-miR-1262, hsa-miR-1264, hsa-miR-1265, hsa-miR-1266-3p, hsa-miR-1266-5p, hsa-miR-1267, hsa-miR-1268a, hsa-miR-1268b, hsa-miR-127-3p, hsa-miR-127-5p, hsa-miR-1270, hsa-miR-1271-3p, hsa-miR-1271-5p, hsa-miR-1272,
hsa-miR-1273c, hsa-miR-1273h-3p, hsa-miR-1273h-5p, hsa-miR-1275, hsa-miR-1276, hsa-miR-1277-5p, hsa-miR-1279, hsa-miR-128-1-5p, hsa-miR-128-2-5p, hsa-miR-128-3p, hsa-miR-1281, hsa-miR-1282, hsa-miR-1283, hsa-miR-1284, hsa-miR-1285-3p, hsa-miR-1286, hsa-miR-1287-3p, hsa-miR-1287-5p, hsa-miR-1288-5p, hsa-miR-1289, hsa-miR-129-1-3p, hsa-miR-129-2-3p, hsa-miR-129-5p, hsa-miR-1290, hsa-miR-1291,
hsa-miR-1292-3p, hsa-miR-1292-5p, hsa-miR-1293, hsa-miR-1294, hsa-miR-1295a, hsa-miR-1295b-3p, hsa-miR-1295b-5p, hsa-miR-1296-3p, hsa-miR-1296-5p, hsa-miR-1297, hsa-miR-1298-5p, hsa-miR-1299, hsa-miR-1301-3p, hsa-miR-1301-5p, hsa-miR-1302, hsa-miR-1303, hsa-miR-1304-3p, hsa-miR-1304-5p, hsa-miR-1305, hsa-miR-1306-3p, hsa-miR-1306-5p, hsa-miR-1307-3p, hsa-miR-130a-3p, hsa-miR-130a-5p, hsa-miR-130b-3p,
hsa-miR-130b-5p, hsa-miR-132-3p, hsa-miR-1321, hsa-miR-1322, hsa-miR-1323, hsa-miR-1324, hsa-miR-133a-3p, hsa-miR-133b, hsa-miR-134-3p, hsa-miR-134-5p, hsa-miR-1343-3p, hsa-miR-1343-5p, hsa-miR-135a-3p, hsa-miR-135a-5p, hsa-miR-135b-3p, hsa-miR-135b-5p, hsa-miR-136-3p, hsa-miR-136-5p, hsa-miR-137-3p, hsa-miR-138-1-3p, hsa-miR-138-2-3p, hsa-miR-138-5p, hsa-miR-139-3p, hsa-miR-139-5p, hsa-miR-140-3p,
hsa-miR-140-5p, hsa-miR-141-3p, hsa-miR-141-5p, hsa-miR-142-3p, hsa-miR-142-5p, hsa-miR-143-3p, hsa-miR-143-5p, hsa-miR-144-3p, hsa-miR-145-5p, hsa-miR-1468-3p, hsa-miR-146a-3p, hsa-miR-146a-5p, hsa-miR-146b-3p, hsa-miR-146b-5p, hsa-miR-1470, hsa-miR-147a, hsa-miR-147b-3p, hsa-miR-148a-3p, hsa-miR-148a-5p, hsa-miR-148b-3p, hsa-miR-148b-5p, hsa-miR-149-3p, hsa-miR-149-5p, hsa-miR-150-3p, hsa-miR-150-5p,
hsa-miR-151a-5p, hsa-miR-151b, hsa-miR-152-3p, hsa-miR-153-3p, hsa-miR-153-5p, hsa-miR-1537-3p, hsa-miR-1537-5p, hsa-miR-154-3p, hsa-miR-154-5p, hsa-miR-155-3p, hsa-miR-155-5p, hsa-miR-1587, hsa-miR-15a-3p, hsa-miR-15a-5p, hsa-miR-15b-3p, hsa-miR-15b-5p, hsa-miR-16-1-3p, hsa-miR-16-2-3p, hsa-miR-16-5p, hsa-miR-17-3p, hsa-miR-17-5p, hsa-miR-181a-2-3p, hsa-miR-181a-5p, hsa-miR-181b-2-3p, hsa-miR-181b-3p,
hsa-miR-181b-5p, hsa-miR-181c-3p, hsa-miR-181c-5p, hsa-miR-181d-3p, hsa-miR-181d-5p, hsa-miR-182-3p, hsa-miR-182-5p, hsa-miR-1825, hsa-miR-1827, hsa-miR-183-3p, hsa-miR-183-5p, hsa-miR-184, hsa-miR-185-3p, hsa-miR-185-5p, hsa-miR-186-3p, hsa-miR-186-5p, hsa-miR-187-3p, hsa-miR-188-3p, hsa-miR-188-5p, hsa-miR-18a-3p, hsa-miR-18a-5p, hsa-miR-18b-3p, hsa-miR-18b-5p, hsa-miR-1908-3p, hsa-miR-1908-5p,
hsa-miR-1909-3p, hsa-miR-190a-3p, hsa-miR-190a-5p, hsa-miR-190b-5p, hsa-miR-191-5p, hsa-miR-1910-3p, hsa-miR-1910-5p, hsa-miR-1911-3p, hsa-miR-1911-5p, hsa-miR-1912-3p, hsa-miR-1913, hsa-miR-1914-3p, hsa-miR-1914-5p, hsa-miR-1915-3p, hsa-miR-1915-5p, hsa-miR-192-3p, hsa-miR-192-5p, hsa-miR-193a-3p, hsa-miR-193a-5p, hsa-miR-193b-3p, hsa-miR-193b-5p, hsa-miR-194-3p, hsa-miR-194-5p, hsa-miR-195-3p, hsa-miR-195-5p,
hsa-miR-196a-3p, hsa-miR-196a-5p, hsa-miR-196b-3p, hsa-miR-196b-5p, hsa-miR-197-3p, hsa-miR-197-5p, hsa-miR-1972, hsa-miR-1973, hsa-miR-1976, hsa-miR-198, hsa-miR-199a-3p, hsa-miR-199a-5p, hsa-miR-199b-3p, hsa-miR-199b-5p, hsa-miR-19a-3p, hsa-miR-19a-5p, hsa-miR-19b-1-5p, hsa-miR-19b-2-5p, hsa-miR-19b-3p, hsa-miR-200a-3p, hsa-miR-200a-5p, hsa-miR-200b-3p, hsa-miR-200b-5p, hsa-miR-200c-3p, hsa-miR-200c-5p,
hsa-miR-202-3p, hsa-miR-203a-3p, hsa-miR-203b-3p, hsa-miR-203b-5p, hsa-miR-204-3p, hsa-miR-204-5p, hsa-miR-205-3p, hsa-miR-205-5p, hsa-miR-2053, hsa-miR-2054, hsa-miR-206, hsa-miR-208a-3p, hsa-miR-208a-5p, hsa-miR-208b-3p, hsa-miR-208b-5p, hsa-miR-20a-3p, hsa-miR-20a-5p, hsa-miR-20b-3p, hsa-miR-20b-5p, hsa-miR-21-3p, hsa-miR-21-5p, hsa-miR-210-3p, hsa-miR-210-5p, hsa-miR-211-3p, hsa-miR-211-5p,
hsa-miR-2110, hsa-miR-2113, hsa-miR-2114-3p, hsa-miR-2114-5p, hsa-miR-2115-3p, hsa-miR-2115-5p, hsa-miR-2116-3p, hsa-miR-2117, hsa-miR-212-3p, hsa-miR-212-5p, hsa-miR-214-3p, hsa-miR-214-5p, hsa-miR-215-3p, hsa-miR-215-5p, hsa-miR-216a-3p, hsa-miR-216a-5p, hsa-miR-216b-3p, hsa-miR-216b-5p, hsa-miR-217-5p, hsa-miR-218-1-3p, hsa-miR-218-2-3p, hsa-miR-218-5p, hsa-miR-219a-2-3p, hsa-miR-219a-5p, hsa-miR-219b-3p,
hsa-miR-22-3p, hsa-miR-221-3p, hsa-miR-221-5p, hsa-miR-222-3p, hsa-miR-222-5p, hsa-miR-223-3p, hsa-miR-223-5p, hsa-miR-224-3p, hsa-miR-224-5p, hsa-miR-2276-3p, hsa-miR-2276-5p, hsa-miR-2278, hsa-miR-2355-3p, hsa-miR-2355-5p, hsa-miR-2392, hsa-miR-23a-3p, hsa-miR-23a-5p, hsa-miR-23b-3p, hsa-miR-23b-5p, hsa-miR-23c, hsa-miR-24-2-5p, hsa-miR-24-3p, hsa-miR-2467-3p, hsa-miR-2467-5p, hsa-miR-25-3p,
hsa-miR-25-5p, hsa-miR-2681-3p, hsa-miR-2681-5p, hsa-miR-2682-3p, hsa-miR-2682-5p, hsa-miR-26a-1-3p, hsa-miR-26a-5p, hsa-miR-26b-3p, hsa-miR-26b-5p, hsa-miR-27a-3p, hsa-miR-27a-5p, hsa-miR-27b-3p, hsa-miR-27b-5p, hsa-miR-28-3p, hsa-miR-28-5p, hsa-miR-2861, hsa-miR-2909, hsa-miR-296-3p, hsa-miR-296-5p, hsa-miR-297, hsa-miR-298, hsa-miR-299-3p, hsa-miR-299-5p, hsa-miR-29a-3p, hsa-miR-29a-5p,
hsa-miR-29b-2-5p, hsa-miR-29b-3p, hsa-miR-29c-3p, hsa-miR-29c-5p, hsa-miR-300, hsa-miR-301a-3p, hsa-miR-301a-5p, hsa-miR-301b-3p, hsa-miR-301b-5p, hsa-miR-302a-3p, hsa-miR-302a-5p, hsa-miR-302b-3p, hsa-miR-302b-5p, hsa-miR-302c-3p, hsa-miR-302c-5p, hsa-miR-302d-3p, hsa-miR-302d-5p, hsa-miR-302e, hsa-miR-302f, hsa-miR-3064-3p, hsa-miR-3064-5p, hsa-miR-3065-3p, hsa-miR-3065-5p, hsa-miR-3074-5p, hsa-miR-30a-3p,
hsa-miR-30a-5p, hsa-miR-30b-3p, hsa-miR-30b-5p, hsa-miR-30c-1-3p, hsa-miR-30c-2-3p, hsa-miR-30c-5p, hsa-miR-30d-3p, hsa-miR-30d-5p, hsa-miR-30e-3p, hsa-miR-30e-5p, hsa-miR-31-3p, hsa-miR-31-5p, hsa-miR-3116, hsa-miR-3117-5p, hsa-miR-3118, hsa-miR-3119, hsa-miR-3120-3p, hsa-miR-3120-5p, hsa-miR-3121-3p, hsa-miR-3121-5p, hsa-miR-3122, hsa-miR-3123, hsa-miR-3124-3p, hsa-miR-3125, hsa-miR-3126-5p,
hsa-miR-3127-3p, hsa-miR-3127-5p, hsa-miR-3129-3p, hsa-miR-3129-5p, hsa-miR-3130-3p, hsa-miR-3130-5p, hsa-miR-3132, hsa-miR-3133, hsa-miR-3134, hsa-miR-3135a, hsa-miR-3135b, hsa-miR-3136-3p, hsa-miR-3136-5p, hsa-miR-3137, hsa-miR-3138, hsa-miR-3139, hsa-miR-3140-3p, hsa-miR-3142, hsa-miR-3143, hsa-miR-3144-3p, hsa-miR-3145-5p, hsa-miR-3146, hsa-miR-3147, hsa-miR-3148, hsa-miR-3149,
hsa-miR-3150a-3p, hsa-miR-3150b-3p, hsa-miR-3151-5p, hsa-miR-3152-3p, hsa-miR-3152-5p, hsa-miR-3153, hsa-miR-3154, hsa-miR-3155a, hsa-miR-3155b, hsa-miR-3156-3p, hsa-miR-3156-5p, hsa-miR-3157-3p, hsa-miR-3157-5p, hsa-miR-3158-5p, hsa-miR-3159, hsa-miR-3160-3p, hsa-miR-3160-5p, hsa-miR-3161, hsa-miR-3162-3p, hsa-miR-3163, hsa-miR-3164, hsa-miR-3165, hsa-miR-3166, hsa-miR-3167, hsa-miR-3168,
hsa-miR-3170, hsa-miR-3171, hsa-miR-3173-3p, hsa-miR-3173-5p, hsa-miR-3174, hsa-miR-3175, hsa-miR-3176, hsa-miR-3177-3p, hsa-miR-3177-5p, hsa-miR-3178, hsa-miR-3179, hsa-miR-3180, hsa-miR-3180-3p, hsa-miR-3180-5p, hsa-miR-3181, hsa-miR-3183, hsa-miR-3184-3p, hsa-miR-3184-5p, hsa-miR-3185, hsa-miR-3186-3p, hsa-miR-3186-5p, hsa-miR-3187-3p, hsa-miR-3187-5p, hsa-miR-3188, hsa-miR-3189-3p,
hsa-miR-3189-5p, hsa-miR-3190-3p, hsa-miR-3190-5p, hsa-miR-3192-3p, hsa-miR-3192-5p, hsa-miR-3193, hsa-miR-3194-3p, hsa-miR-3194-5p, hsa-miR-3196, hsa-miR-3197, hsa-miR-3198, hsa-miR-3199, hsa-miR-32-3p, hsa-miR-32-5p, hsa-miR-3202, hsa-miR-320a-3p, hsa-miR-320b, hsa-miR-320c, hsa-miR-320d, hsa-miR-320e, hsa-miR-323a-5p, hsa-miR-324-3p, hsa-miR-324-5p, hsa-miR-325, hsa-miR-326,
hsa-miR-328-3p, hsa-miR-329-3p, hsa-miR-329-5p, hsa-miR-330-3p, hsa-miR-330-5p, hsa-miR-331-3p, hsa-miR-331-5p, hsa-miR-335-3p, hsa-miR-335-5p, hsa-miR-337-3p, hsa-miR-338-3p, hsa-miR-338-5p, hsa-miR-339-3p, hsa-miR-339-5p, hsa-miR-33a-3p, hsa-miR-33a-5p, hsa-miR-33b-5p, hsa-miR-340-3p, hsa-miR-340-5p, hsa-miR-342-3p, hsa-miR-342-5p, hsa-miR-345-3p, hsa-miR-346, hsa-miR-34a-3p, hsa-miR-34a-5p,
hsa-miR-34b-3p, hsa-miR-34b-5p, hsa-miR-34c-3p, hsa-miR-34c-5p, hsa-miR-3529-3p, hsa-miR-3529-5p, hsa-miR-3605-3p, hsa-miR-3605-5p, hsa-miR-3606-3p, hsa-miR-3606-5p, hsa-miR-3609, hsa-miR-361-3p, hsa-miR-361-5p, hsa-miR-3610, hsa-miR-3611, hsa-miR-3612, hsa-miR-3613-3p, hsa-miR-3614-3p, hsa-miR-3614-5p, hsa-miR-3615, hsa-miR-3616-3p, hsa-miR-3616-5p, hsa-miR-3617-5p, hsa-miR-3618, hsa-miR-3619-3p,
hsa-miR-3619-5p, hsa-miR-362-3p, hsa-miR-362-5p, hsa-miR-3620-3p, hsa-miR-3620-5p, hsa-miR-3622a-3p, hsa-miR-3622a-5p, hsa-miR-3622b-3p, hsa-miR-3622b-5p, hsa-miR-363-3p, hsa-miR-363-5p, hsa-miR-3646, hsa-miR-3648, hsa-miR-3649, hsa-miR-3650, hsa-miR-3652, hsa-miR-3655, hsa-miR-3657, hsa-miR-3658, hsa-miR-3659, hsa-miR-365a-3p, hsa-miR-365a-5p, hsa-miR-365b-3p, hsa-miR-365b-5p, hsa-miR-3660,
hsa-miR-3662, hsa-miR-3663-3p, hsa-miR-3663-5p, hsa-miR-3664-3p, hsa-miR-3664-5p, hsa-miR-3665, hsa-miR-3666, hsa-miR-3667-3p, hsa-miR-3667-5p, hsa-miR-3668, hsa-miR-367-3p, hsa-miR-367-5p, hsa-miR-3671, hsa-miR-3672, hsa-miR-3674, hsa-miR-3675-3p, hsa-miR-3677-5p, hsa-miR-3678-3p, hsa-miR-3679-3p, hsa-miR-3679-5p, hsa-miR-3680-3p, hsa-miR-3680-5p, hsa-miR-3681-3p, hsa-miR-3681-5p, hsa-miR-3682-5p,
hsa-miR-3683, hsa-miR-3685, hsa-miR-3686, hsa-miR-3688-3p, hsa-miR-3688-5p, hsa-miR-3689a-3p, hsa-miR-3689a-5p, hsa-miR-3689b-3p, hsa-miR-3689b-5p, hsa-miR-3689c, hsa-miR-3689d, hsa-miR-3689e, hsa-miR-3689f, hsa-miR-369-3p, hsa-miR-3690, hsa-miR-3691-3p, hsa-miR-3691-5p, hsa-miR-3692-3p, hsa-miR-3692-5p, hsa-miR-370-3p, hsa-miR-370-5p, hsa-miR-3714, hsa-miR-371a-3p, hsa-miR-371a-5p, hsa-miR-371b-3p,
hsa-miR-371b-5p, hsa-miR-372-3p, hsa-miR-372-5p, hsa-miR-373-3p, hsa-miR-373-5p, hsa-miR-374a-3p, hsa-miR-374a-5p, hsa-miR-374b-3p, hsa-miR-374b-5p, hsa-miR-374c-5p, hsa-miR-375-3p, hsa-miR-376a-3p, hsa-miR-376a-5p, hsa-miR-376b-3p, hsa-miR-376b-5p, hsa-miR-376c-3p, hsa-miR-376c-5p, hsa-miR-377-3p, hsa-miR-377-5p, hsa-miR-378a-3p, hsa-miR-378a-5p, hsa-miR-378g, hsa-miR-378j, hsa-miR-379-3p, hsa-miR-379-5p,
hsa-miR-381-3p, hsa-miR-381-5p, hsa-miR-382-3p, hsa-miR-382-5p, hsa-miR-383-3p, hsa-miR-383-5p, hsa-miR-384, hsa-miR-3907, hsa-miR-3908, hsa-miR-3909, hsa-miR-3911, hsa-miR-3913-3p, hsa-miR-3913-5p, hsa-miR-3914, hsa-miR-3915, hsa-miR-3916, hsa-miR-3918, hsa-miR-3919, hsa-miR-3920, hsa-miR-3921, hsa-miR-3922-3p, hsa-miR-3922-5p, hsa-miR-3924, hsa-miR-3925-5p, hsa-miR-3926,
hsa-miR-3927-3p, hsa-miR-3927-5p, hsa-miR-3928-3p, hsa-miR-3928-5p, hsa-miR-3929, hsa-miR-3934-3p, hsa-miR-3934-5p, hsa-miR-3936, hsa-miR-3937, hsa-miR-3938, hsa-miR-3940-3p, hsa-miR-3940-5p, hsa-miR-3941, hsa-miR-3942-3p, hsa-miR-3945, hsa-miR-3960, hsa-miR-3972, hsa-miR-3973, hsa-miR-3974, hsa-miR-3975, hsa-miR-3976, hsa-miR-3977, hsa-miR-3978, hsa-miR-409-3p, hsa-miR-409-5p,
hsa-miR-410-3p, hsa-miR-411-3p, hsa-miR-411-5p, hsa-miR-412-3p, hsa-miR-421, hsa-miR-423-3p, hsa-miR-423-5p, hsa-miR-424-3p, hsa-miR-424-5p, hsa-miR-425-3p, hsa-miR-425-5p, hsa-miR-4251, hsa-miR-4252, hsa-miR-4253, hsa-miR-4254, hsa-miR-4255, hsa-miR-4257, hsa-miR-4258, hsa-miR-4259, hsa-miR-4260, hsa-miR-4261, hsa-miR-4262, hsa-miR-4263, hsa-miR-4265, hsa-miR-4266,
hsa-miR-4267, hsa-miR-4268, hsa-miR-4269, hsa-miR-4270, hsa-miR-4271, hsa-miR-4272, hsa-miR-4273, hsa-miR-4274, hsa-miR-4276, hsa-miR-4277, hsa-miR-4278, hsa-miR-4279, hsa-miR-4280, hsa-miR-4281, hsa-miR-4282, hsa-miR-4283, hsa-miR-4284, hsa-miR-4285, hsa-miR-4286, hsa-miR-4287, hsa-miR-4288, hsa-miR-4289, hsa-miR-429, hsa-miR-4290, hsa-miR-4291,
hsa-miR-4292, hsa-miR-4293, hsa-miR-4294, hsa-miR-4295, hsa-miR-4296, hsa-miR-4297, hsa-miR-4298, hsa-miR-4299, hsa-miR-4300, hsa-miR-4301, hsa-miR-4302, hsa-miR-4303, hsa-miR-4304, hsa-miR-4306, hsa-miR-4307, hsa-miR-4308, hsa-miR-4309, hsa-miR-431-5p, hsa-miR-4310, hsa-miR-4311, hsa-miR-4312, hsa-miR-4313, hsa-miR-4314, hsa-miR-4316, hsa-miR-4318,
hsa-miR-4319, hsa-miR-432-3p, hsa-miR-432-5p, hsa-miR-4322, hsa-miR-4323, hsa-miR-4324, hsa-miR-4325, hsa-miR-4326, hsa-miR-4327, hsa-miR-4328, hsa-miR-4329, hsa-miR-433-3p, hsa-miR-4330, hsa-miR-4418, hsa-miR-4420, hsa-miR-4423-3p, hsa-miR-4423-5p, hsa-miR-4424, hsa-miR-4425, hsa-miR-4427, hsa-miR-4428, hsa-miR-4429, hsa-miR-4430, hsa-miR-4432, hsa-miR-4433a-3p,
hsa-miR-4433a-5p, hsa-miR-4433b-3p, hsa-miR-4433b-5p, hsa-miR-4434, hsa-miR-4435, hsa-miR-4436a, hsa-miR-4436b-3p, hsa-miR-4436b-5p, hsa-miR-4437, hsa-miR-4438, hsa-miR-4439, hsa-miR-4441, hsa-miR-4442, hsa-miR-4443, hsa-miR-4445-3p, hsa-miR-4445-5p, hsa-miR-4446-3p, hsa-miR-4446-5p, hsa-miR-4447, hsa-miR-4448, hsa-miR-4450, hsa-miR-4451, hsa-miR-4452, hsa-miR-4453, hsa-miR-4454,
hsa-miR-4455, hsa-miR-4456, hsa-miR-4457, hsa-miR-4458, hsa-miR-4460, hsa-miR-4463, hsa-miR-4464, hsa-miR-4465, hsa-miR-4467, hsa-miR-4468, hsa-miR-4469, hsa-miR-4470, hsa-miR-4471, hsa-miR-4472, hsa-miR-4473, hsa-miR-4474-3p, hsa-miR-4474-5p, hsa-miR-4475, hsa-miR-4476, hsa-miR-4477a, hsa-miR-4478, hsa-miR-448, hsa-miR-4480, hsa-miR-4481, hsa-miR-4482-3p,
hsa-miR-4482-5p, hsa-miR-4483, hsa-miR-4484, hsa-miR-4486, hsa-miR-4487, hsa-miR-4488, hsa-miR-4489, hsa-miR-4490, hsa-miR-4491, hsa-miR-4492, hsa-miR-4493, hsa-miR-4495, hsa-miR-4496, hsa-miR-4498, hsa-miR-449a, hsa-miR-449b-3p, hsa-miR-449b-5p, hsa-miR-449c-3p, hsa-miR-449c-5p, hsa-miR-4500, hsa-miR-4502, hsa-miR-4503, hsa-miR-4504, hsa-miR-4505, hsa-miR-4506,
hsa-miR-4507, hsa-miR-450a-1-3p, hsa-miR-450a-2-3p, hsa-miR-450b-3p, hsa-miR-450b-5p, hsa-miR-4510, hsa-miR-4511, hsa-miR-4512, hsa-miR-4514, hsa-miR-4516, hsa-miR-4517, hsa-miR-4518, hsa-miR-4519, hsa-miR-451a, hsa-miR-451b, hsa-miR-452-5p, hsa-miR-4521, hsa-miR-4522, hsa-miR-4524a-3p, hsa-miR-4524a-5p, hsa-miR-4524b-3p, hsa-miR-4524b-5p, hsa-miR-4525, hsa-miR-4526, hsa-miR-4527,
hsa-miR-4528, hsa-miR-4529-5p, hsa-miR-4530, hsa-miR-4531, hsa-miR-4533, hsa-miR-4534, hsa-miR-4536-5p, hsa-miR-4537, hsa-miR-4538, hsa-miR-4539, hsa-miR-454-3p, hsa-miR-454-5p, hsa-miR-4540, hsa-miR-455-3p, hsa-miR-455-5p, hsa-miR-4632-3p, hsa-miR-4632-5p, hsa-miR-4633-3p, hsa-miR-4635, hsa-miR-4638-5p, hsa-miR-4639-3p, hsa-miR-4639-5p, hsa-miR-4640-3p, hsa-miR-4640-5p, hsa-miR-4641,
hsa-miR-4642, hsa-miR-4643, hsa-miR-4644, hsa-miR-4645-3p, hsa-miR-4645-5p, hsa-miR-4646-5p, hsa-miR-4648, hsa-miR-4649-3p, hsa-miR-4649-5p, hsa-miR-4650-3p, hsa-miR-4650-5p, hsa-miR-4651, hsa-miR-4653-3p, hsa-miR-4653-5p, hsa-miR-4654, hsa-miR-4656, hsa-miR-4657, hsa-miR-4658, hsa-miR-4659a-3p, hsa-miR-4659a-5p, hsa-miR-4659b-3p, hsa-miR-4659b-5p, hsa-miR-466, hsa-miR-4660, hsa-miR-4661-3p,
hsa-miR-4662a-3p, hsa-miR-4662a-5p, hsa-miR-4664-5p, hsa-miR-4665-5p, hsa-miR-4666a-3p, hsa-miR-4666a-5p, hsa-miR-4666b, hsa-miR-4667-3p, hsa-miR-4667-5p, hsa-miR-4668-3p, hsa-miR-4668-5p, hsa-miR-4669, hsa-miR-4670-3p, hsa-miR-4670-5p, hsa-miR-4671-3p, hsa-miR-4671-5p, hsa-miR-4672, hsa-miR-4673, hsa-miR-4674, hsa-miR-4675, hsa-miR-4676-3p, hsa-miR-4676-5p, hsa-miR-4677-3p, hsa-miR-4677-5p, hsa-miR-4678,
hsa-miR-4679, hsa-miR-4680-3p, hsa-miR-4680-5p, hsa-miR-4683, hsa-miR-4684-3p, hsa-miR-4684-5p, hsa-miR-4685-3p, hsa-miR-4685-5p, hsa-miR-4686, hsa-miR-4687-3p, hsa-miR-4688, hsa-miR-4689, hsa-miR-4690-3p, hsa-miR-4690-5p, hsa-miR-4691-3p, hsa-miR-4691-5p, hsa-miR-4692, hsa-miR-4693-3p, hsa-miR-4694-3p, hsa-miR-4695-3p, hsa-miR-4695-5p, hsa-miR-4696, hsa-miR-4697-3p, hsa-miR-4697-5p, hsa-miR-4698,
hsa-miR-4699-3p, hsa-miR-4699-5p, hsa-miR-4700-3p, hsa-miR-4700-5p, hsa-miR-4701-3p, hsa-miR-4701-5p, hsa-miR-4703-3p, hsa-miR-4704-3p, hsa-miR-4704-5p, hsa-miR-4705, hsa-miR-4706, hsa-miR-4707-3p, hsa-miR-4707-5p, hsa-miR-4708-3p, hsa-miR-4708-5p, hsa-miR-4709-3p, hsa-miR-4709-5p, hsa-miR-4710, hsa-miR-4711-3p, hsa-miR-4711-5p, hsa-miR-4712-3p, hsa-miR-4712-5p, hsa-miR-4713-3p, hsa-miR-4713-5p, hsa-miR-4714-3p,
hsa-miR-4714-5p, hsa-miR-4715-3p, hsa-miR-4715-5p, hsa-miR-4716-3p, hsa-miR-4716-5p, hsa-miR-4717-3p, hsa-miR-4717-5p, hsa-miR-4718, hsa-miR-4719, hsa-miR-4720-3p, hsa-miR-4721, hsa-miR-4722-3p, hsa-miR-4722-5p, hsa-miR-4723-3p, hsa-miR-4723-5p, hsa-miR-4724-3p, hsa-miR-4724-5p, hsa-miR-4725-3p, hsa-miR-4725-5p, hsa-miR-4726-3p, hsa-miR-4726-5p, hsa-miR-4727-5p, hsa-miR-4728-3p, hsa-miR-4728-5p, hsa-miR-4729

microRNA set: Pathways of neurodegeneration - multiple diseases
